# hsa-miR-514b-5p

Organism: Homo sapiens
Source: Harmonizome dataset TargetScan Predicted Conserved microRNA Targets
Set type: microRNA
Association: target gene-microRNA associations predicted using conserved miRNA seed sequences
Measurement: association by computational motif search

Genes (399):
XRN1, SMAD4, RASGEF1A, RBM39, TCF7, TRIM37, ZKSCAN2, NUFIP2, GXYLT1, TFDP2, CCDC125, BRWD1, CLDN22, PRIM1, NFYB, TM7SF3, POGLUT1, SYPL1, UBE2K, PPP4R3A, PTER, ZNF283, VWA2, ARMC8, ARL11,
CSTF3, VGLL3, DBP, TMEM123, FAM120A, PRR23C, ZNF711, SEC61A2, SYF2, TGOLN2, SBSPON, CELF2, IL2RG, RCN1, DELEC1, PPP6C, SYNCRIP, ATP6V0D2, CPM, MET, BOLL, MTMR4, PPP1R3C, MAP2K7, LRATD2,
YTHDF3, ATP6V1A, CNTNAP2, DAPP1, RASGEF1B, HP1BP3, SPRYD4, SLC24A2, ZDHHC23, SH2D4B, TMEM121B, PTPRD, PDE6A, FXR1, C8orf44-SGK3, RANBP10, NEO1, UBE3A, KATNBL1, SRGAP2, SERTM1, SGK3, SEPSECS, CNGB3, SLC26A9,
MMP19, IRF2BP1, PTGIS, MARK2, FOXE1, RUBCNL, TSPAN5, IFT80, RMP64, NRIP1, MMP16, PARP14, SYN1, SIPA1L3, CORO2A, YTHDC2, HS3ST3B1, ATXN7L3, STAG2, DEF6, CBX1, NBEA, ATP11B, LTBP1, FGF19,
KRTAP2-2, EMP2, ELAVL3, NETO1, TMBIM6, SLC16A6, ADAM9, DVL3, PPP4R4, RAI14, PDXDC1, PTP4A1, DZIP1L, GABRB3, MEF2A, MXRA7, CLSPN, COXFA4, TSN, NUS1, SLC30A4, PRKCQ, BNIP5, KLHL20, VOPP1,
ABL2, CLSTN2, CAB39, CD28, FAM91A1, ASB14, YOD1, WDFY2, BAHD1, KDM1A, CTSC, SPON1, PABIR2, PGAP3, MAT2B, GCA, XPC, KCTD12, LENG8, ELK1, SEZ6L, KALRN, NRP2, PDS5A, LYVE1,
N4BP1, PXDC1, TMPRSS2, ZFY, ITGB1, KSR2, PIK3C2B, MMGT1, DCP1A, YBX2, TRAF4, WDR26, YPEL2, CYRIA, TENT5C, HYOU1, SLC7A14, TXLNG, ZNF594, RIOX1, FAM8A1, LHX4, BTG3, TADA2B, INTS4,
DLX1, ILF3, MTPN, OTUD3, LRCH1, PTCHD1, SNX30, THAP6, SFR1, PRICKLE2, KREMEN1, LCORL, MGAT4A, DLGAP2, TKT, KCNAB1, ANK3, MRPL42, RAB15, ZFP36L2, GPR85, SNRPD3, ICA1L, FAM204A, USP2,
C2orf68, TENM4, TAOK1, MAPRE2, IPPK, ATP6V1C2, LRRN4CL, DMRT1, DGKG, CELF1, IFIT5, IPO9, RNF44, EXD2, CUX1, CACNA1A, XXYLT1, STXBP5L, CERK, IPCEF1, CTNND1, PAPSS2, ACSS1, TIMP2, YAF2,
STEAP4, IFT22, NFIB, NAPB, NRAS, TMEM117, PIGX, SENP1, SEC23IP, AP2B1, UBE2G1, DCUN1D5, GRIA4, NOL4L, RRP15, ERBB4, VAMP4, SMAD7, SURF4, NFIA, NDN, ZC3H6, RAB8A, RIC8B, TSPAN31,
DNAH2, CTNS, PSTPIP2, RIMKLB, ATRN, CCDC88A, NCOA1, ZFHX4, REV1, PPARGC1B, CYLD, HNRNPH2, S1PR2, CAPN6, IRS1, YIPF6, ALCAM, CTTNBP2NL, YWHAZ, SLC7A1, LOXL4, ARAP2, TLCD4, KMT2C, SLC22A3,
NEBL, SLC2A3, NFAM1, NOVA1, SREBF1, FBXO45, TLCD5, MTR, GGCX, LYST, DGKB, TMEM33, BHLHE41, LIN52, MATN1, ATP6V0A2, CXorf38, PCDH17, NAV1, IL13RA1, TTL, BCL9, C3orf80, PTP4A2, TSHZ2,
ZNF618, ELAVL2, ODF2L, GARRE1, TEF, GRB10, PDE4DIP, SH3BGRL2, AGFG1, CD1D, PHLPP2, KRAS, ALAD, MIER1, VDR, SIKE1, DNAL1, ZFHX3, RBBP4, JMY, MON2, PARP8, ZFX, RAD23B, NAA50,
ACOT13, FOXP2, MYSM1, ATP2B3, LMAN1, SYT4, TRERF1, CCDC6, TRA2B, BCL11B, PDK3, ZNRF1, ANKH, FOXN3, TMEM87B, BNC2, KANK2, CDK6, SYNRG, PRDM16, BMPR2, KCNA1, PCNX1, QKI, TCEANC2,
ZNF81, SP3, C2orf69, UBN2, KLF3, STK40, RICTOR, TNKS, SMAD2, DCP2, SPOCK2, ARFGEF3, CISD2, CTDSPL, FBXW2, BCL2L2, MRPL19, PDE7B, ONECUT2, PPP1CB, MME, CALCRL, XIAP, RLIM, ZNF704,
BSN, MBNL1, KCMF1, ATG13, RASSF2, RIMKLA, NOTCH2NLA, TSPYL4, RNF141, LINC02898, MAP3K2, HOOK3, RAB11FIP4, KHNYN, LPP, ARFGEF2, MAP3K13, HS6ST3, DCAF7, ZC3H12B, TRPS1, DUSP19, IGF1, CBL

Link: http://www.targetscan.org/cgi-bin/targetscan/vert_70/targetscan.cgi?mirg=hsa-miR-514b-5p
